Organism: Homo sapiens
Source: Enrichr library DisGeNET
Set type: genes associated with a disease
Resource: https://www.disgenet.org

Genes (36):
PAX5, BCL6, NRAS, TP53, ATM, TRBV20OR9-2, ACSBG1, CD320, CD38, IFNA13, SLC3A2, TNFSF14, NCAM1, ABCB1, IGH, ZC3H12D, MYC, CDKN2A, CDKN1B, RTEL1, IRF4, MTOR, SDC1, NOTCH1, TBC1D9,
PDLIM7, MLH1, MME, IFNA1, CIB1, RAPH1, PTPRC, MUM1, VDR, BCR, BCL2

Gene set: Immunoblastic Large-Cell Lymphoma
